female sex determination
Rattus norvegicus, Gene Ontology annotations

The specification of female sex of an individual organism.

Identifier: GO:0030237
Parent terms: is a sex determination; part of multicellular organism development
Child terms with annotated genes: female somatic sex determination (1)
Aspect: biological process
Evidence codes: ISO sequence orthology

Genes annotated directly (1):
- Wnt4 (Wnt family member 4): involved in, ISO

Further genes annotated to more specific terms (1):
- Foxl2 (forkhead box L2)
